# Prostate-neutrophil

Organism: Homo sapiens
Source: Enrichr library Tabula Sapiens
Set type: marker genes of a cell type
Resource: https://tabula-sapiens-portal.ds.czbiohub.org/

Genes (100):
ABHD5 ACSL1 ACTG1 ALOX5AP ARHGDIB ARPC3 ASAH1 ATP5F1E B2M BASP1 BCL2A1 BTG1 BTG2 C5AR1 CD55 CEBPB CEBPD CSF3R CST7 CXCL8 CYBA FCER1G FOS FPR1 FTH1
FTL FYB1 G0S2 GAPDH GCA GLUL H3-3A H3-3B HBA1 HBA2 HBB HLA-A HLA-B HLA-C HLA-E IER2 IFITM2 IFRD1 IL1R2 ITM2B KLF2 LAPTM5 LITAF MCL1 MNDA
MT-ATP6 MT-CO1 MT-CO2 MT-CO3 MT-CYB MT-ND1 MT-ND2 MT-ND3 MT-ND4 MT-ND4L MT-ND5 MXD1 MYL12A MYL6 NAMPT NFKBIA NFKBIZ OAZ1 PFN1 PLEK PNRC1 PTGS2 PTPRC RGS2 RIPOR2
RNF149 S100A11 S100A12 S100A4 S100A6 S100A8 S100A9 S100P SAMSN1 SDCBP SERPINA1 SH3BGRL3 SLC25A37 SLC2A3 SOD2 SORL1 SRGN TMSB4X TPT1 TSPO TXNIP TYROBP VNN2 ZFP36 ZFP36L1
